Disease: palmoplantar keratoderma and congenital alopecia 1
Species: Danio rerio
Database: Alliance of Genome Resources disease annotations
Description: An ectodermal dysplasia characterized by autosomal dominant inheritance of severe hyperkeratosis, congenital alopecia, and in some patients nail anomalies that has material basis in heterozygous mutation in GJA1 on 6q22.31.
Identifier: DOID:0111244
Synonyms: autosomal dominant palmoplantar hyperkeratosis and congenital alopecia; autosomal dominant palmoplantar keratoderma and congenital alopecia; keratoderma-hypotrichosis-leukonychia totalis syndrome; palmoplantar keratoderma and congenital alopecia, Stevanovic type; PPKCA1; PPK-CA, Stevanovic type
Parent terms: is a physical disorder; is a ectodermal dysplasia; is a Alopecia Congenita Keratosis Palmoplantaris
Evidence codes: IEA electronic annotation

Associated genes (2):
- gja1b (gap junction protein alpha 1b): implicated via orthology, IEA based on GJA1 (Hsa)
- gja1a (gap junction protein alpha 1a): implicated via orthology, IEA based on GJA1 (Hsa)
